NONHSAG040571
Homo sapiens, miEAA, NPInter mature

microRNAs (14):
- hsa-miR-5590-3p
- hsa-miR-425-5p
- hsa-miR-130a-3p
- hsa-miR-489-3p
- hsa-miR-18b-5p
- hsa-miR-23a-3p
- hsa-miR-23c
- hsa-miR-342-3p
- hsa-miR-4735-5p
- hsa-miR-382-5p
- hsa-miR-485-3p
- hsa-miR-142-3p
- hsa-miR-23b-3p
- hsa-miR-18a-3p
